Organism: Escherichia coli K-12
Source: Gene Ontology annotations
Aspect: molecular function
Evidence codes: IBA biological aspect of ancestor; IDA direct assay; IEA electronic annotation

Genes annotated directly (1):
- gcl (glyoxylate carboligase): enables, IDA PMID:18176558; IEA; IBA

GO term: tartronate-semialdehyde synthase activity
Catalysis of the reaction: 2 glyoxylate + H+ = 2-hydroxy-3-oxopropanoate + CO2.
Identifier: GO:0009028
Parent terms: is a carboxy-lyase activity
